Organism: Rattus norvegicus
Source: Reactome, Enrichment Map gene sets
Note: members projected from human orthologs

Genes (4):
Pde1a, Pde1c, Calm3, Pde1b

Pathway: Cam-PDE 1 activation
Identifier: 10184289
